Phenotype: decreased Langerhans cell number
Species: Mus musculus
Database: Mouse Genome Informatics, Mammalian Phenotype annotations of single-gene genotypes
Description: reduction in the number of stellate dendritic cells of myeloid origin, that appear clear on light microscopy and has a dark-staining, indented nucleus and characteristic inclusions (Birbeck granules) in the cytoplasm; Langerhans cells are found principally in the stratum spinosum of the epidermis, but they also occur in other stratified epithelia and have been identified in the lung, lymph nodes, spleen, and thymus
Identifier: MP:0008119
Synonyms: decreased number of Langerhans cells; reduced Langerhans cell number; reduced number of Langerhans cells
Parent terms: is a decreased myeloid dendritic cell number; is a abnormal Langerhans cell number
Child terms with annotated genes: absent Langerhans cell (7)

Genes whose perturbation gives this phenotype (7):
- Cd207 (CD207 antigen): Cd207<tm2.1Mal>/Cd207<tm3.1(HBEGF/EGFP)Mal> PMID:15894281
- Csf1r (colony stimulating factor 1 receptor): Csf1r<tm1Ers>/Csf1r<tm1Ers> PMID:11756160
- Hbs1l (Hbs1-like (S. cerevisiae)): Hbs1l<tm1a(KOMP)Wtsi>/Hbs1l<tm1a(KOMP)Wtsi>
- Il34 (interleukin 34): Il34<tm1b(EUCOMM)Wtsi>/Il34<tm1b(EUCOMM)Wtsi> PMID:22729249
- Itgb6 (integrin beta 6): Itgb6<tm1Des>/Itgb6<tm1Des> PMID:17353357
- Mgl2 (macrophage galactose N-acetyl-galactosamine specific lectin 2): Mgl2<tm1.1(HBEGF/EGFP)Aiwsk>/Mgl2<+> PMID:24076051
- Tnfsf11 (tumor necrosis factor (ligand) superfamily, member 11): Tnfsf11<tm1Ywc>/Tnfsf11<tm1Ywc> PMID:18606662

Further genes annotated to more specific terms (3):
- Csf1 (colony stimulating factor 1 (macrophage))
- Runx3 (runt related transcription factor 3)
- Tgfb1 (transforming growth factor, beta 1)
